Organism: Mus musculus
Source: Enrichr library MGI Mammalian Phenotype Level 4 2024
Set type: genes associated with a phenotype
Resource: http://www.informatics.jax.org/

Genes (41):
Brd2, Ccr6, Cep55, Chmp1a, Chtop, Col18a1, E2f5, En1, Erbb3, Foxc1, Foxj1, Gbx2, Gli3, Itgb1, Lipa, Lpo, Lrp2, Manba, MORC2, Psap, Nek1, Neu1, Patz1, Pax2, Pdcd6ip,
Pfdn5, Plxnb2, Prdm16, Psph, Sdccag8, Slc29a4, Slc4a10, Smpd1, TP53BP2, Trip6, Trp73, Tubb2b, Ulk4, Wdr11, Zfp423, Zic5

Gene list: Abnormal Choroid Plexus Morphology MP:0000820
